Organism: Homo sapiens
Source: Human Phenotype Ontology gene annotations

Genes with this phenotype in their diseases (2):
- SEC61A1 (SEC61 translocon subunit alpha 1): severe congenital neutropenia 11 (OMIM:620674, 1/1)
- STAT3 (signal transducer and activator of transcription 3): hyper-IgE recurrent infection syndrome 1, autosomal dominant (OMIM:147060, 3/27)

Phenotype: Pleural empyema
Accumulation of pus in the pleural cavity.
Identifier: HP:0011919
Synonyms: Pyothorax
Parent terms: is a Pleural effusion
